# GTP biosynthetic process

Organism: Saccharomyces cerevisiae S288C
Source: Gene Ontology annotations
Aspect: biological process
Evidence codes: IBA biological aspect of ancestor; IEA electronic annotation; TAS traceable author statement

The chemical reactions and pathways resulting in the formation of GTP, guanosine triphosphate.

Genes annotated directly (4):
- IMD4 (IMP dehydrogenase IMD4): involved in, IBA
- YNK1 (nucleoside diphosphate kinase): involved in, IEA
- IMD3 (IMP dehydrogenase IMD3): involved in, TAS PMID:11441018; IBA
- IMD2 (IMP dehydrogenase IMD2): involved in, TAS PMID:11441018; IBA

Identifier: GO:0006183
Synonyms: GTP anabolism; GTP biosynthesis; GTP formation; GTP synthesis
Parent terms: is a nucleoside triphosphate biosynthetic process; is a purine ribonucleotide biosynthetic process; is a purine ribonucleoside triphosphate biosynthetic process; is a GTP metabolic process
